Organism: Homo sapiens
Source: miEAA, miRPathDB Reactome mature

microRNAs (42):
- hsa-let-7a-5p
- hsa-miR-100-5p
- hsa-miR-1180-3p
- hsa-miR-1250-5p
- hsa-miR-125b-5p
- hsa-miR-1260b
- hsa-miR-1296-5p
- hsa-miR-149-5p
- hsa-miR-15b-5p
- hsa-miR-16-5p
- hsa-miR-17-3p
- hsa-miR-181b-5p
- hsa-miR-186-5p
- hsa-miR-18a-3p
- hsa-miR-193a-5p
- hsa-miR-193b-3p
- hsa-miR-218-5p
- hsa-miR-22-3p
- hsa-miR-222-3p
- hsa-miR-31-5p
- hsa-miR-323b-5p
- hsa-miR-324-3p
- hsa-miR-324-5p
- hsa-miR-328-3p
- hsa-miR-331-3p
- hsa-miR-423-3p
- hsa-miR-4433a-5p
- hsa-miR-4464
- hsa-miR-4477a
- hsa-miR-4748
- hsa-miR-484
- hsa-miR-503-5p
- hsa-miR-505-5p
- hsa-miR-615-3p
- hsa-miR-6508-5p
- hsa-miR-652-3p
- hsa-miR-6717-5p
- hsa-miR-744-5p
- hsa-miR-766-3p
- hsa-miR-8067
- hsa-miR-92a-3p
- hsa-miR-99a-5p

microRNA set: Influenza Life Cycle
